GO term: proton-transporting two-sector ATPase complex, catalytic domain
Species: Candidozyma auris
Database: Gene Ontology annotations
Description: A protein complex that forms part of a proton-transporting two-sector ATPase complex and catalyzes ATP hydrolysis or synthesis. The catalytic domain (F1, V1, or A1) comprises a hexameric catalytic core and a central stalk, and is peripherally associated with the membrane when the two-sector ATPase is assembled.
Identifier: GO:0033178
Parent terms: is a membrane protein complex; part of proton-transporting two-sector ATPase complex
Child terms with annotated genes: proton-transporting V-type ATPase, V1 domain (10)
Aspect: cellular component
Evidence codes: IEA electronic annotation

Genes annotated directly: part of, IEA (6):
- B9J08_001005
- CJI97_000027
- CJI97_001025
- CJI97_002363
- CJI97_002554
- CJI97_003582

Further genes annotated to more specific terms (8):
- CJI97_005369
- B9J08_005285
- CJI97_002751
- CJI97_000885
- B9J08_001701
- B9J08_001893
- B9J08_002699
- B9J08_000867
